Loss of Function of FBXW7 in Cancer and NOTCH1 Signaling
Homo sapiens, miEAA, miRPathDB Reactome mature

microRNAs (2):
hsa-miR-379-3p hsa-miR-27a-3p
